# IKZF5 (IKAROS family zinc finger 5)

Organism: Homo sapiens
Source: ChEA3 tissue library, colon
Content: genes co-expressed with the factor in samples of this tissue

Co-expressed genes (300):
PCNP, TARDBP, XRCC4, RP13-638C3.6, ZBTB21, CBLL1, CSTF2T, BBS10, WBP11, USPL1, RNF111, CD46P1, KPNA1, GAPDHP14, DRC2, PRPF38B, RP3-468K18.6, GP1BA, MSL3B, SLC35F3, SUN3, TRMT10C, RBM22, RP11-568J23.1, RP4-756H11.5,
SIX4, LZTFL1, MAGEA2, ARL14EP, NOL8, ARPC3P5, RP11-680H20.1, SRRM1, RAB38, BEX2, FARSB, C10orf88, ARPC3P2, YWHAZP3, PSMD12, RPL5P7, RPS10P27, UBE2FP3, GFY, TWNK, CALM2P2, VEZF1, PABIR2, RCHY1, ATP5F1BP1,
USP10, RP11-377D9.1, HS6ST2, RPL21P66, RPL7P51, PDP1, KLRC2, RP5-882O7.4, DAMA-236L13.20, RP11-366M4.11, SNRNP27, SNRPB2, RBPJ, PHB1P9, NPM1P9, RP11-57G10.1, NPM1P8, METAP1D, KLRC3, RFC5, MAGEA3, NOLC1, RP11-21I4.3, CTD-2410N18.1, ZNF14,
ARL9, VCF1, ANP32E, RP11-630D6.1, HMGB1P14, SERTAD2, OR51B4, ACYP1, RMI1, KPNA3, CHAMP1, VRK2, ARL14EPL, BIN2P1, RP1-102E24.1, PRPS1P2, DAQB-143M3.10, COX4I1P2, RIPK2, RP11-399N22.3, AL356585.1, AL356585.2, TRMT13, NUDCD1, HNRNPA3P7,
UBE2K, RP11-415K20.1, LRIT3, TEX30, PABPC1, EEF1GP2, RBMXL1, GOLT1B, EIF1AD, RPL23AP20, DYNLT2, RP11-771F20.1, PPP3R1, RP3-468K18.5, CAP1P2, RP11-118F2.2, PKMP3, NOL11, RNF182, DDX47, SLC27A6, HMGB1P9, GPATCH8, RPL7P37, ANKRD13C-DT,
TBP, DYNLL1P2, RP11-87N3.6, TMEM14A, RPL23P2, CYCSP10, RPS20P25, ZNF142, RIMOC1, POLR3G, FEN1P1, RPL29P11, MSL2, SERPINA2, ABHD10, HIGD1AP3, BTBD8, QSER1, EEF1E1, RPL18AP2, ARB2A, PPIAP14, RP11-382A20.1, ANKRD40, HBE1,
AP3M1, CTD-2021A8.3, ELOCP19, RBMXP4, SMN2, RP11-277P12.6, ZNF281, NFYA, HMGN2P11, MAGEA2B, SEC61A2, DADB-127H9.10, RP11-467I20.3, GPR135, PARP4P1, HMGB2P1, RPL18P11, EXTL2, LTV1, RPS14P8, RBP7, CTD-2060C23.1, RP11-618N24.1, RP11-451F20.1, UTP23,
CYRIB, HMG20A, RP11-77O7.1, SLC7A6OS, BCCIP, IGKV7-3, RP11-243J16.8, E2F3, RAET1K, RP11-1319K7.1, RP11-195E2.2, UBLCP1, NPM1P48, SMN1, MAPK1IP1L, PIGK, AKAP12, TRA2A, NHS, DRG1, SEC23IP, RPL34P34, ASS1P12, RP11-570G20.1, HNRNPA1P16,
TCEA1P4, TAF2, RP11-555K12.2, CHRAC1, PTRH2, M1AP, MAGEB2, MTNAP1, RPL21P103, DNAI1, PSMC1P2, MTX3, HSBP1, TANK, BTF3L4, DARS1, THUMPD2, MECR, PLRG1, RP11-151F5.2, POLR3F, DCAF1, SMNDC1, NSL1, FAM76B,
AC017079.4, TAS2R6P, TCERG1, SLC36A4, HPRT1, LYPLA2P1, AMZ2, MLF1, C1orf174, RPL5P33, ANKRD49, RPL7P33, ZFAND1, PEX12, LSM12, RRH, FGF8, MBTD1, CTD-2010I16.1, AC069282.6, GTF3C4, AASDHPPT, HNRNPKP2, XRCC6, MAGOHB,
ISL2, CHCHD4, MTFR2, LAPTM4B, JMJD6, AP3S1, UBE2V2, GTSF1, DYNLT3P2, RP11-526D8.11, PFDN4, PRPS1, RPL7AP60, HNRNPA1P73, HNRNPC, PSMA4, RPL5P14, TRIM32, LRFN1, UTP4, GAPDHP22, VTA1, ARHGAP29, ZNF385B, HLA-DRB2,
RP11-214O14.1, ASS1P9, RP11-242D8.2, KRT8P26, UBE2V1, ADNP, HAUS1, GABRQ, DCAF17, ABITRAM, UQCC6, RP11-11C20.1, RP11-739N20.3, RNMT, PTGES3, MTND5P15, SNRPEP3, AOC2, MTRR, RP11-30L15.4, CSAG1, IGKV2-14, RP4-706A16.3, ASAH2B, AC093698.1
